# PDX1-19855005-MIN6-MOUSE

Organism: Mus musculus (genes given as human orthologs)
Source: Harmonizome dataset ChEA Transcription Factor Binding Site Profiles
Set type: transcription factor binding site profile
Association: gene-transcription factor binding site profile associations from low-throughput or high-throughput transcription factor functional studies
Measurement: association by data aggregation

Genes (639):
AAMP, AASDHPPT, ABCC10, ABCD1, ABHD11, ABT1, ACOT8, ACOX3, ACSS2, ACY1, ADAR, ADH1A, ADK, AFMID, AGBL1, AGT, AHCY, AKAP12, AKAP8, AKR1E2, AKT1S1, ALDH5A1, ALDH6A1, ALG14, ALKBH5,
AMACR, AMMECR1L, AMPH, ANKMY2, ANKRD49, ANO10, AP3B1, AP3M1, AP4M1, APIP, ARHGAP12, ARHGAP27, ARHGEF1, ARSK, ART5, ASB6, ASF1B, ATAD1, ATF4, ATF7, ATM, ATOSB, ATP5MC1, ATP5MK, ATP6V0D1,
ATP6V1G2, AVPI1, BAALC, BCAP31, BCAS3, BCCIP, BCL6B, BET1, BIRC2, BLCAP, BLNK, BLVRB, BLZF1, BRINP1, BRIX1, BZW2, C19orf12, C1QA, C1QTNF1, C9orf78, CACNG4, CACYBP, CALR3, CALU, CAMTA2,
CAPN10, CBLL1, CBX5, CCDC28B, CCDC77, CCNDBP1, CCPG1, CCT3, CCT6A, CD164, CDC123, CDC26, CDC45, CDH7, CDIPT, CDK11B, CDK16, CDK2AP1, CDK5, CEBPZ, CENPC, CENPN, CHCHD5, CHEK2, CHTF18,
CIAO2A, CIDEA, CISH, CKS1B, CLSTN3, CNOT11, CNOT4, CNOT9, COPG1, COPS2, COPS4, COX11, CPT1A, CPT1C, CRIPT, CRYL1, CS, CSNK1G1, CTSA, CXCR4, CYB561A3, CYTH3, DAPK3, DBT, DCAF11,
DCAF17, DCPS, DCTN5, DCUN1D3, DCUN1D5, DDX3X, DDX42, DDX5, DDX54, DECR2, DEDD2, DENND4B, DEPDC1B, DEPP1, DERL1, DHRS3, DHX29, DHX38, DLL3, DNAI7, DNAJB11, DNAJC4, DPF3, DPH3, DRC3,
DUS4L, EAPP, EBF2, EEF1B2, EFNA1, EIF2AK3, EIF2B4, EIF3D, EIF3H, EIF3K, EIF4E, EIF4E3, ELL, ELOC, ELP3, EMB, ENSA, ENY2, ERH, ETFDH, ETFRF1, ETS2, ETV1, EXOSC5, EXOSC9,
EYA1, F8A1, FAM216A, FAM221A, FAM53C, FAM76B, FBH1, FBL, FBXL15, FBXL6, FBXO48, FBXW7, FEM1B, FIMP1, FKBPL, FOS, FRZB, FUNDC2, FUS, GABARAP, GABARAPL1, GABARAPL2, GABPB2, GADD45A, GALR1,
GAMT, GART, GCAT, GCG, GNA13, GNG4, GORAB, GOSR2, GOT1, GPR3, GPX3, GRAMD1A, GRAMD2B, GRN, GSAP, GSTM4, GTF3C6, GTPBP4, GTPBP8, GUK1, H2BC27P, HACL1, HAGH, HAT1, HDGFL2,
HES3, HEXIM1, HMGN5, HNF4G, HNRNPA1, HNRNPL, HNRNPUL1, HOOK1, HOOK2, HPDL, HPGDS, HSCB, HSD17B12, HSDL2, HSP90AB1, HSP90B1, HSPA13, HSPA14, HSPA1L, HUWE1, HYPK, ID2, IDH1, IDH3G, IFFO1,
IFT122, IFT27, IGFBP4, IGHMBP2, IGSF1, IL4R, IMP4, INO80E, INS, INSIG1, INSL3, INTS6L, IRF3, KATNAL2, KBTBD3, KCNIP3, KCTD7, KCTD9, KDM6A, KHDRBS1, KIF20A, KIF4A, KLF10, KLF16, KLHL1,
KLHL26, KRTCAP2, LCA5, LDAF1, LDHB, LDLR, LDLRAP1, LEPROT, LFNG, LIMK1, LIMS1, LIN37, LMF2, LMO1, LRFN5, LRRC41, LRRC46, LTAP1, LY6E, M6PR, MAD2L2, MAGEH1, MAGI3, MANF, MAP1B,
MAP3K11, MAPRE2, MAST2, MAVS, MBOAT7, MCAM, MCM4, MCM7, MCM8, MCRS1, MCTS2, MECP2, MED31, MED9, MESD, METTL1, METTL4, MFAP1, MFSD8, MIA2, MIIP, MIS12, MLLT3, MMGT1, MNT,
MON1B, MPP2, MPST, MRE11, MRPL1, MRPL24, MRPL28, MRPL32, MRPL46, MRPS28, MRPS31, MSH5, MTARC2, MTFR1, MTFR1L, MTHFD1, MTMR4, MTPAP, MTREX, MUTYH, MVD, MX2, MYL4, MYLIP, MYNN,
MYT1, MYT1L, NAP1L3, NARF, NBR1, NDC80, NDUFAF3, NDUFAF7, NDUFB11, NDUFB5, NDUFS8, NECTIN3, NEIL1, NEK8, NEUROD1, NFYA, NICN1, NIF3L1, NME7, NOLC1, NONO, NT5C3A, NTAN1, NUCKS1, NUDCD3,
NUDT2, NUF2, NUP210, NUP88, NUSAP1, OGFOD2, OPN3, ORMDL2, ORMDL3, OSBPL3, OXNAD1, PABIR2, PABPN1, PAFAH1B2, PAGR1, PAICS, PARD3, PARD6A, PARP3, PAX6, PC, PCDHGC3, PCDHGC4, PCLAF, PCNA,
PCP4, PCSK9, PDCD10, PDE6C, PDE6D, PDK2, PDLIM3, PDX1, PER1, PHF23, PHTF2, PIGP, PIGZ, PIKFYVE, PITRM1, PKM, PLA2G2C, PLEKHG6, PLIN3, PNKD, PNPLA8, POLG, POLI, POLQ, POLR1G,
POLR1H, POLR2A, POP1, POP4, POP7, PPOX, PPP1R10, PPP1R7, PPP2R1A, PPP2R3C, PPP4R3B, PRCC, PRCP, PRKDC, PRKN, PRMT1, PRPF3, PRPF38A, PSMB8, PSMC4, PTBP1, PTDSS1, PTGES2, PTPRN, PTRH2,
QPCTL, R3HDM1, RAB2B, RAB30, RANBP10, RAPGEF3, RASSF7, RBM4, RBM48, RDH14, RDM1, RFESD, RFX1, RFX6, RHOQ, RHPN1, RIOK2, RITA1, RNASE4, RNF4, RNF40, RNF5, RNFT1, ROMO1, RPA3,
RPL13A, RPL15, RPL35A, RPS27A, RPS27L, RPUSD1, RRP9, RTN4IP1, RUMY1, RUNDC3A, S100A1, SARNP, SARS2, SCD5, SCHIP1, SDF2, SEC61G, SERBP1, SERPINB1, SETD4, SFXN3, SFXN5, SGIP1, SH3BP5L, SH3KBP1,
SHC1, SHOC2, SIGMAR1, SIN3A, SKA2, SKAP2, SLBP, SLC18A1, SLC25A25, SLC25A35, SLC25A36, SLC27A1, SLC2A4, SLC2A5, SLC37A4, SLC43A2, SLC46A3, SLC4A10, SLC7A8, SLC8B1, SLX1B, SLX4IP, SMARCAL1, SMCR8, SMPD1,
SNCA, SON, SP2, SPHK2, SPHKAP, SPNS1, SPP2, SPTLC2, SRP54, SRPRA, SS18L2, SSMEM1, SSTR3, ST18, ST3GAL5, STAT3, STIP1, STK25, STK40, STOML1, STT3A, STXBP5L, SWI5, SYT1, SYT4,
SYVN1, TACC3, TAGLN3, TAPBP, TBC1D17, TBL2, TBP, TCEAL8, TCIM, TCP11L2, TCTN2, TELO2, THBD, THNSL1, TIAL1, TIMM10, TIMM17A, TIPE2, TMEFF2, TMEM107, TMEM109, TMEM184C, TMEM208, TMEM218, TMEM242,
TMEM59, TMEM63A, TMEM97, TMX2, TNFAIP1, TNFRSF1A, TOM1L2, TOMM40, TOMM7, TOP3A, TP53, TPBG, TPI1, TPP2, TPRKB, TRAPPC3, TRMT2A, TRUB2, TSNAXIP1, TSPYL2, TST, TTC41P, UBA3, UBB, UBE3B,
UFD1, UNC45A, UQCRB, UQCRQ, URM1, UXT, VAMP1, VIPAS39, VPS25, VPS28, VPS45, VRK3, WASF1, WBP2, WDFY2, WDPCP, WDR37, YIF1A, ZBTB5, ZC3H6, ZCCHC7, ZFPM1, ZKSCAN3, ZMAT5, ZMIZ1,
ZMYND8, ZNF148, ZNF184, ZNF207, ZNF319, ZNF426, ZNF473, ZNF668, ZNF672, ZNF687, ZNF790, ZNG1A, ZSWIM1, ZWINT

Study: PMID:19855005
